Organism: Homo sapiens
Source: Probes & Drugs

Targets (4):
- CLK4 (CDC like kinase 4): inhibitor; biochemical pActivity 5.85
- GSK3A (glycogen synthase kinase 3 alpha): biochemical pActivity 6.76
- GSK3B (glycogen synthase kinase 3 beta): biochemical pActivity 6.76
- PIK3CG (phosphatidylinositol-4,5-bisphosphate 3-kinase catalytic subunit gamma): inhibitor; biochemical pActivity 5.87

Compound: SB-405367
